Benzyl-(9H-beta-carbolin-6-yl)-amine
Homo sapiens, Probes & Drugs

Targets (16):
- GABRA1 (gamma-aminobutyric acid type A receptor subunit alpha1): biochemical pActivity 6.97
- GABRA2 (gamma-aminobutyric acid type A receptor subunit alpha2): biochemical pActivity 6.97
- GABRA3 (gamma-aminobutyric acid type A receptor subunit alpha3): biochemical pActivity 6.97
- GABRA4 (gamma-aminobutyric acid type A receptor subunit alpha4): biochemical pActivity 6.97
- GABRA5 (gamma-aminobutyric acid type A receptor subunit alpha5): biochemical pActivity 6.97
- GABRA6 (gamma-aminobutyric acid type A receptor subunit alpha6): biochemical pActivity 6.97
- GABRB1 (gamma-aminobutyric acid type A receptor subunit beta1): biochemical pActivity 6.97
- GABRB2 (gamma-aminobutyric acid type A receptor subunit beta2): biochemical pActivity 6.97
- GABRB3 (gamma-aminobutyric acid type A receptor subunit beta3): biochemical pActivity 6.97
- GABRD (gamma-aminobutyric acid type A receptor subunit delta): biochemical pActivity 6.97
- GABRE (gamma-aminobutyric acid type A receptor subunit epsilon): biochemical pActivity 6.97
- GABRG1 (gamma-aminobutyric acid type A receptor subunit gamma1): biochemical pActivity 6.97
- GABRG2 (gamma-aminobutyric acid type A receptor subunit gamma2): biochemical pActivity 6.97
- GABRG3 (gamma-aminobutyric acid type A receptor subunit gamma3): biochemical pActivity 6.97
- GABRP (gamma-aminobutyric acid type A receptor subunit pi): biochemical pActivity 6.97
- GABRQ (gamma-aminobutyric acid type A receptor subunit theta): biochemical pActivity 6.97
